Organism: Homo sapiens
Source: ChIP-Atlas target genes
Method: ChIP-seq peaks within 1 kb of the transcription start site, averaged over public experiments; at most 1,000 genes are listed

Genes ranked by mean peak score (1000):
KLHL12, RPUSD4, SIRAL1, MCOLN1, UBE2Q1, PLD3, C19orf47, RMND1, DCPH1, ATP6V0D1, TRMO, ATP6V1G1, AP5Z1, WASHC2C, COMMD9, CLN3, MTHFR, CLCN6, BAX, SGO1, KAT5, VPS33A, WASHC2A, OSGEP, APEX1,
ZBTB40, UBE2B, CDKL3, MARCHF8, RAD9A, SLC35A5, ATG3, DVL2, TBC1D30, GNS, TNPO2, CEP162, GBA1, SUMF1, WASHC5, NSMCE2, RRAGC, COMMD8, SLC36A1, ATP6V1H, BLOC1S1, UVRAG, MFSD1, SLC38A7, SPNS1,
SPPL3, PIP4P1, NAGPA, SAE1, SLC33A1, THAP5, DNAJB9, HEXA, UBN1, GLYR1, MORC2, LAMP1, TRAPPC2L, GALNS, ATP6V0B, AFF4, ATP6V1C1, HNRNPH2, VPS26A, CLCN7, CDK4, FNDC3A, LAMTOR1, ILF3, NEURL2,
CTSA, TSC2, NTHL1, TMEM116, ERP29, SYNRG, QTRT1, CCNT1, MED28, SUPV3L1, COMMD4, GET4, SNRPA, ACTMAP, NUP188, DOLK, GTPBP6, SOCS5, HAGH, FAHD1, RNASEK, RIMOC1, CNPPD1, RETREG2, HDGFL2,
CUTA, WDR62, THAP8, NPTN, IP6K1, FDXR, ANKRD12, AMDHD2, VPS11, TPP1, ZNF292, CDK7, SERF2, KDM4C, HPS5, GTF2H1, PTBP1, FAM174C, DHDDS, VPS50, HEPACAM2, TTLL11, ZNF507, STMN1, FAF1,
SLC60A2, ATXN3, SGTA, ATP6V0E1, HSPBAP1, TSR3, GNPTG, TDG, SIRT1, MRPS18C, HELQ, GRN, WBP2, ZC3H11A, THRAP3, TOM1L2, DRC3, MED13, SHPK, CTNS, UBAP2L, LTAP1, EIF4G1, WWP2, ARFGEF2,
YBX1, EIF4E, DFFA, STX4, TOM1, DCTN4, SCAMP3, EMC2, NEU1, ZFYVE26, FNIP1, G6PC3, SSR3, DNAJC16, SLC16A13, WDR81, NAPA, CACUL1, TOGARAM1, KLHL28, RC3H2, RRAGB, EIF3F, RPL13A, SLC25A32,
DCAF13, RCAN1, FDX2, DYRK1A, EIF1B, TOP3A, SMCR8, RAD23A, HOXB7, CREBRF, CC2D1B, RSPRY1, PSME3IP1, SUB1, RCCD1, PRPSAP2, SKAP2, PRPF3, GNB2, U2SURP, LUC7L2, FMC1-LUC7L2, FMC1, DENND6A, ZNF789,
SLC26A2, TIMM13, MCM7, AP4M1, PICALM, TBC1D17, AKT1S1, MAPRE1, GID4, ATPAF2, PIP5K1A, ZNF324, AGTRAP, NUDCD3, RBM15, CCNYL1, UBXN1, RAB3GAP2, NFX1, PRDX6, KANSL1L, PRRC2C, THNSL1, MAFG, RUSC1,
DEPDC1, MLX, MEGF9, EIF3K, CHMP4A, SLC37A3, WDR75, C7orf25, LIN52, ALDH6A1, EIF3B, TRAPPC8, TEN1, ACOX1, ADAM10, NUTM2E, MAX, GABARAP, CCDC9, XKR9, LACTB2, MCCC1, MYL12A, LNPK, ATG5,
ZC3H18, CCDC32, LRRC37A3, ZZZ3, LZTFL1, TAF6L, MFF, HNRNPM, CHAF1A, TADA1, AMMECR1L, USP9X, SNRNP48, SC5D, HDAC4, PDCD6IP, PKN2, ANAPC5, GAA, BROX, AIDA, ZNF207, PRMT3, DYM, SLC25A46,
BUB3, NARF, PANK3, VPS8, PCOTH, MIPEP, RAB21, ALG1, GALT, UTP20, DHPS, UTP18, MBTD1, VGF, MTCH1, HNRNPD, BSG, RNMT, MIMS1, ATF1, RBBP6, TMED10, PHKG2, TMEM258, FEN1,
MICOS13, HSD11B1L, HINFP, RBM19, CCAR1, PRKCSH, ODAD3, OSBPL8, MIGA2, ZNF318, NOL8, CENPP, FLCN, PHC2, SNAP29, PI4KA, PLA2G6, CIPC, MRPL27, EME1, RAB5A, EFHB, VPS26C, SIK3, SLC25A13,
C9orf85, ABHD17B, SEPTIN2, HDLBP, KDM6A, HPS1, ZC3H4, TEF, SPAG9, EIF4A1, EFTUD2, DNAAF19, SPRING1, RNFT2, DDT, SLC35B2, LMNB1, MRPS2, PIERCE1, SUPT16H, POLR3A, HOXC13, NDUFAF5, ESF1, PHC3,
TBCEL-TECTA, TBCEL, DOHH, LONP1, CATSPERD, PTPDC1, SDF4, B3GALT6, GTF2A1, MYDGF, EIF5A2, CUL5, SEC11C, ALDH3A2, PEPD, LOC101928764, OTUD3, ZNF503, ATOSA, ALDH4A1, RELB, TCEANC, ACAD9, ARL2, USP28,
DUSP7, RPL23, CMTR2, SLC25A6, TMEM131, ZAR1L, BRCA2, TRIM37, VPS16, PCED1A, RCBTB1, MIEN1, DDTL, WDR6, KIAA0513, WASHC4, UBE4B, NRBF2, PRORP, PPP2R3C, NUTM1, NOP10, GPRASP3, ZNF512, CDIP1,
RGL1, ARPC5, BOLA1, SCO2, CAPN10, SLC25A38, CTSD, KHDRBS1, SPOCD1, SLMAP, GIT2, EXOC1, UBAP2, IRF9, ZNF367, CAMK2D, SLC35F6, LATS2, RHEBL1, RFESD, PIAS4, COPS7A, ORAI1, ADNP2, PDCD6,
RIDA, POP1, INTS6, HACL2, UVSSA, CD164, ATP6V1E1, RHNO1, FOXM1, BCL6, GATB, RBM15B, BPTF, TRAPPC6A, BLOC1S3, NTMT1, ATIC, CYP20A1, SF3B1, ABCB6, CORO7-PAM16, CORO7, UQCC6, HAPSTR1, LAMTOR4,
MPV17, TXLNG, DYRK1B, RPL19, C19orf25, SCAPER, TMEM71, CCDC125, GET3, TMEM42, PHF20L1, KHSRP, ASPSCR1, MRPL36, FER, TMEM181, THAP6, TASP1, HMGN1, TEX10, AATF, PHF20, YTHDF1, ARMC9, INTU,
PC, RMC1, AKAP11, HNRNPA3, SNRPE, ADK, MTM1, LMLN, DRC9, CENPN, NUCLEOLIN, ZNF84, UQCRC2, TBK1, AHCYL2, MITD1, RAD50, MICU1, HBP1, APC, TRPM7, SOCS2, TRIM11, STK4, GPATCH3,
NATD1, MTDH, STX6, KAT6A, RAB24, PRELID1, GGA2, PDK2, VAC14, ADAR, DCK, BNIP3L, SLC25A26, NAGLU, PLBD2, ANGEL1, ACAP2, UBTD1, MMS19, DNAJC13, EPC1, LPIN2, DNPH1, GLMP, ADISSP,
FAM117A, RITA1, DDX54, RLF, GK, ZMYM6, UROD, HECTD3, KDM4B, SREK1, FUBP3, STT3A, RAP2A, STT3B, FAM13A, BCAS3, ZFP91, NRL, QKI, RAB29, TTC3, PIGP, NRAS, ANXA6, ATF4,
SPRYD4, ZFTRAF1, HCFC2, GLT8D2, PTPRS, USP32, UBE2S, CCDC91, SMYD4, RPA1, SLC4A2, DAZAP2, EHMT2, C2, TNFAIP3, VAPA, AKAP10, SBNO1, MAP4K1, UNC79, BTBD7, RNF227, PABPN1, SNIP1, TBC1D5,
TPRA1, MCM2, GZF1, PYCR2, STEEP1, SNX8, UPF2, C19orf48P, STARD13, NPL, SRBD1, RABEP1, COLEC11, LMTK2, NCOA6, COPZ1, DLX2, CD2BP2, LRRC37B, ATG14, FMR1, SKIC3, ARSK, DEPDC7, VMA12,
POLDIP2, ISOC2, SPG21, SENP8, MYO9A, TNKS2, FLAD1, TZMP1, ASXL2, YAF2, ZBTB37, IMP4, VMA22, PMVK, TOPORS, GNA13, GUF1, TIMELESS, IGF2R, MCCC2, EIF3A, YPEL5, VPS41, SMNDC1, PHF3,
DLG1, TPD52L2, CAPN7, DUS3L, PIP4K2C, PLIN2, CRY1, HSDL1, DNAAF1, CBR1, RNF181, ARMCX3, CYTH3, SMC3, MCRIP1, TXNL1, PDE12, UBXN6, PSMD9, HPD, SLC12A6, PDPR, MATCAP2, WDR90, TNRC6B,
GIPC1, ANLN, STK17B, COMMD3-BMI1, COMMD3, PCM1, TRIM25, CSTB, PPT1, MTCH2, VPS35, ORC4, MBD5, XRRA1, SPCS2, NEMP1, RHEB, ATP5MC1, NRDC, SUMO3, DCAF11, USP31, SCLY, DBI, C2orf76,
ZNF775, PEX7, GNPDA1, HIF1A, CEP63, ANAPC13, CACYBP, UBFD1, EARS2, SRSF2, MFSD11, NET1, CD46, GIGYF1, CDCA4, EEF2, SLC39A1, CREB3L4, ZNF322, ALDH16A1, PET117, KAT14, PRKAR2B, REPIN1, ERCC6,
AP1S2, HPS3, M6PR, KLRG1, SLC25A51, SARM1, ATF6B, CBX6, SLC31A2, ARHGAP12, PIK3C2A, GMFB, TOMM20, CALR, DUSP1, ACBD6, SNX16, EIF4B, DPAGT1, RNF220, TIGD6, HMGXB3, CPEB4, OGDH, TUBB,
MINDY2, TMEM126B, DLG2, TSLIG1, RBBP4, TRIP6, PNISR, POLE3, C9orf43, CENPM, STK25, WDR4, SLC25A33, FAM168B, EML4, GMNN, HMGN2, MTRNR2L2, KIDINS220, ATP6V0C, TRMT1, WIPI1, GNL2, HOXC9, VTN,
DIP2B, TBC1D13, EFCAB12, RPS28, NDUFA7, ETV1, GOLGA5, OGDHL, FBXL5, UBA52, UTP11, RNF146, SRD5A1, ARAP1, FOXRED2, PRPF39, KAT7, ATP2B1, RBX1, HMOX1, DDX42, CCDC47, CUL3, ARMCX6, FBXL2,
CDK20, CCNB1, MVK, TESK2, RELL1, AKR1A1, ADAMTS6, PCIF1, NAA50, ATP6V1A, DUSP3, BMP2K, SCAMP4, ADAT3, RBMXL1, KYAT3, LRRC8D, TOR3A, PTDSS1, MTERF3, HERPUD1, KPNA3, HOXA7, PTP4A3, OTUD1,
TSN, UQCR11, SLC61A1, MAP1LC3B, FBXO31, LAMTOR3, TMEM185B, UBE2D3, PLEKHH3, HSF2, ZBTB25, ZBTB1, NUDT9, CISD2, ELP3, TRUB2, COQ4, LIN54, SLC16A1, EIF4A3, PLEKHG2, DPP7, TFB1M, COX14, CCDC124,
TSR2, HNRNPF, TUBA1C, NME1-NME2, NME1, MRPL15, THUMPD2, H2AZ1, C2orf42, IPO13, CERS6, SLC35D4, ATP6V0E2, DDX3X, FBXO33, CLK2, GPX1, VPS37B, RNF44, RBM6, SELENOH, DGLUCY, NR1D1, USP14, MED13L,
WEE1, PLD6, STRBP, DDX5, EGLN2, CLUH, HDAC5, WDR77, ATP5PB, CANX, EFEMP2, CCDC61, ZNRF2, SGMS1, NDE1, MARF1, PSMB10, ZNF280A, ORAI2, COA7, ZNF263, HMGCL, GBX2, ZNF526, DEDD2,
LTBP4, COX5A, TMED1, UCKL1, ISG20, EIF4H, CHCHD3, EPG5, HNRNPDL, ENOPH1, PPFIA4, PPP3R1, WDR17, CAMTA1, SFXN2, ARL3, PES1, THOC6, HCFC1R1, CCNG2, LRPPRC, MTRNR2L8, MCUR1, EXOSC5, BCKDHA,
HOXA4, LAPTM4B, ZCWPW1, MEPCE, SLC39A11, TCEAL1, TMEM192, HOXA1, USO1, AMZ2, SET, TCN2, RAB7A, GYG1, LIG3, ZNF778, ATP13A3, NKIRAS1, CLTC, NR1D2, SHMT1, SRPRA, PUS1, IER5, SPTLC2,
GPSM2, BEX4, BRD2, SNX2, PDP1, COMTD1, MAPK3, XRN2, LIN7B, HSD17B14, TOR1A, SACK1G, COPRS, CLN6, ADCK1, APRT, TMEM169, PECR, GPR176, SNX13, SCPEP1, UQCC5, CFL2, OSER1, PPFIBP2,
SDR39U1, TMEM108, EIF4EBP3, INSIG1, ZNF706, NAA60, POC1A, ODAD1, CHM, SRRM1, ZSCAN5A, TRMT6, MCM8, SH2B3, ATF7IP, PCGF2, EFCAB13, SETD6, MAEA, CCDC38, AMDHD1, CC2D2A, POLR1B, OSGEPL1, RAPGEF6,
PBXIP1, TSC1, GFI1B, LGALS8, SDHC, TBC1D15, CNPY2, FUCA2, PACC1, PGCKA1, TIMM8A, HEATR1, FGGY, IPO7, PTPN23, HNRNPL, MAN1B1, SPG11, TOP1, TCF25, SEPHS2, AP3D1, EFCAB10, CENPF, CLK4

Factor: USF2 (upstream transcription factor 2, c-fos interacting)
